Organism: Homo sapiens
Source: DrugCentral

Targets (5):
- GUCY1A1 (guanylate cyclase 1 soluble subunit alpha 1): activator; mechanism of action; enzyme
- GUCY1A2 (guanylate cyclase 1 soluble subunit alpha 2): activator; mechanism of action; enzyme
- GUCY1B1 (guanylate cyclase 1 soluble subunit beta 1): activator; mechanism of action; enzyme
- GUCY1B2 (guanylate cyclase 1 soluble subunit beta 2 (pseudogene)): activator; mechanism of action; enzyme
- NPR1 (natriuretic peptide receptor 1): enzyme

Compound: isosorbide dinitrate
